# GOBP_REGULATION_OF_SYSTEMIC_ARTERIAL_BLOOD_PRESSURE

Organism: Homo sapiens
Source: MSigDB 2026.2.Hs, GO biological process

regulation of systemic arterial blood pressure

Members (79):
PTPN1, NOS3, EDN3, ADM, MME, ADRB3, PRCP, CPA3, TACR1, TAC1, CORIN, KLK2, KLK3, ADRB2, SOD2, PIEZO2, PCSK5, ACE, CYP11B2, NPPA, CTSG, TNNI3, EDN1, AGT, OR51E2,
CARTPT, KCNK3, DRD2, GPR37L1, ANPEP, AGTR1, ADRA1A, GSK3A, ADM2, PLCB3, ADM5, TNF, BMPR2, HSD11B2, ENG, KL, NPPB, CTSZ, CYBA, F2RL1, ENPEP, POSTN, TAC4, SERPINF2, EDNRB,
ATP6AP2, SLC2A5, EDN2, ADRB1, KLK1, MIR17, SPX, NTSR1, MRGPRD, PREP, REN, RASL10B, ACE2, ADAMTS16, CMA1, PDE1C, NR2F2, ECE1, AVPR2, TPM1, DDAH1, NMU, AGTR2, RARRES2, AVP,
ADORA1, F2R, CALCA, AVPR1A

Exact source: GO:0003073
